CDC25B
Homo sapiens, Harmonizome dataset DEPOD Substrates of Phosphatases

cell division cycle 25B. CDC25B is a member of the CDC25 family of phosphatases. CDC25B activates the cyclin dependent kinase CDC2 by removing two phosphate groups and it is required for entry into mitosis. CDC25B shuttles between the nucleus and the cytoplasm due to nuclear localization and nuclear export signals. The protein is nuclear in the M and G1 phases of the cell cycle and moves to the cytoplasm during S and G2. CDC25B has oncogenic properties, although its role in tumor formation has not been determined. Multiple transcript variants for this gene exist. [provided by RefSeq, Jul 2008] (NCBI Entrez Gene Database, 994)

Link: http://www.koehn.embl.de/depod/showp.php?gene=CDC25B
Set type: phosphatase
Association: substrate-phosphatase associations from curation of literature and protein informatics databases
Measurement: association by data aggregation

Genes (1):
- CDK1 (cyclin dependent kinase 1)
